# Cowpox virus CrmB or CPXV005 protein (gene: crmB)

Organism: Homo sapiens
Source: Enrichr library Virus-Host PPI P-HIPSTer 2020
Set type: human proteins that interact, or are predicted to interact, with a virus or viral protein
Resource: http://phipster.org/

Genes (66):
SRPK2, DIAPH1, YWHAE, VCAM1, YWHAG, CCL4L1, LTA, CCL22, LILRB2, LILRB1, ELAVL1, TNFSF14, CCL2, TNFRSF1B, SFN, CXCL5, BAG3, TTN, TNFRSF10C, TNFRSF11A, TNFSF10, CCL5, APP, TNFSF15, NPM1,
CCL3L1, CD8A, ESR1, TNFSF11, ARHGEF4, CD40LG, TRA, EGFR, STAT1, YWHAZ, TNFRSF1A, CCL3, FASLG, PFAS, CCL4, CD70, B2M, VARS1, YWHAH, TNF, ITGA4, ATM, NFASC, CCL14, BTLA,
CCL8, SRC, CX3CL1, PF4, TNFSF13, CCL17, EZR, CCL11, CCL16, STAT3, FN1, YWHAB, GRB2, BRCA1, YWHAQ, CCL13
